# malate dehydrogenase (decarboxylating) (NAD+) activity

Organism: Homo sapiens
Source: Gene Ontology annotations
Aspect: molecular function
Evidence codes: EXP inferred from experiment; IEA electronic annotation; TAS traceable author statement

Catalysis of the reaction: (S)-malate + NAD+ = pyruvate + CO2 + NADH.

Genes annotated directly (1):
- ME2 (malic enzyme 2): enables, EXP PMID:12121650; TAS PMID:1993674; IEA

Identifier: GO:0004471
Synonyms: malate dehydrogenase (oxaloacetate-decarboxylating) activity
Parent terms: is a malic enzyme activity; is a oxidoreductase activity, acting on the CH-OH group of donors, NAD or NADP as acceptor
